# MAP1B

Organism: Homo sapiens
Source: Harmonizome dataset MSigDB Cancer Gene Co-expression Modules
Set type: co-expressed gene
Association: gene-gene associations by co-expression of genes across collections of microarray samples
Measurement: gene expression by microarray or RNA-seq

microtubule-associated protein 1B. This gene encodes a protein that belongs to the microtubule-associated protein family. The proteins of this family are thought to be involved in microtubule assembly, which is an essential step in neurogenesis. The product of this gene is a precursor polypeptide that presumably undergoes proteolytic processing to generate the final MAP1B heavy chain and LC1 light chain. Gene knockout studies of the mouse microtubule-associated protein 1B gene suggested an important role in development and function of the nervous system. [provided by RefSeq, Jul 2008] (NCBI Entrez Gene Database, 4131)

Genes (65):
- HERC2 (HECT and RLD domain containing E3 ubiquitin protein ligase 2)
- RAN (RAN, member RAS oncogene family)
- TMEM237 (transmembrane protein 237)
- ULK2 (unc-51 like autophagy activating kinase 2)
- SMAP1 (small ArfGAP 1)
- SPAG9 (sperm associated antigen 9)
- CDC42BPA (CDC42 binding protein kinase alpha)
- RBFOX2 (RNA binding fox-1 homolog 2)
- CALM1 (calmodulin 1)
- CEP170 (centrosomal protein 170)
- EIF4ENIF1 (eukaryotic translation initiation factor 4E nuclear import factor 1)
- ZFP14 (ZFP14 zinc finger protein)
- FAM219A (family with sequence similarity 219 member A)
- AMER2 (APC membrane recruitment protein 2)
- MAPK8IP2 (mitogen-activated protein kinase 8 interacting protein 2)
- NISCH (nischarin)
- CCDC92 (coiled-coil domain containing 92)
- ELMO2 (engulfment and cell motility 2)
- BEX2 (brain expressed X-linked 2)
- CLASP2 (cytoplasmic linker associated protein 2)
- GABBR2 (gamma-aminobutyric acid type B receptor subunit 2)
- CELF3 (CUGBP Elav-like family member 3)
- CSRNP2 (cysteine and serine rich nuclear protein 2)
- ARPP19 (cAMP regulated phosphoprotein 19)
- GSK3B (glycogen synthase kinase 3 beta)
- ADO (2-aminoethanethiol dioxygenase)
- ACSL3 (acyl-CoA synthetase long chain family member 3)
- FBXW11 (F-box and WD repeat domain containing 11)
- USP22 (ubiquitin specific peptidase 22)
- BTRC (beta-transducin repeat containing E3 ubiquitin protein ligase)
- PHF2 (PHD finger protein 2)
- SIK3 (SIK family kinase 3)
- ABI2 (abl interactor 2)
- FAM8A1 (family with sequence similarity 8 member A1)
- RABGAP1L (RAB GTPase activating protein 1 like)
- KIDINS220 (kinase D interacting substrate 220)
- NLK (nemo like kinase)
- PHYHIPL (phytanoyl-CoA 2-hydroxylase interacting protein like)
- ASAP2 (ArfGAP with SH3 domain, ankyrin repeat and PH domain 2)
- SCARB2 (scavenger receptor class B member 2)
- KIF1B (kinesin family member 1B)
- NPTX1 (neuronal pentraxin 1)
- RALGAPA1 (Ral GTPase activating protein catalytic subunit alpha 1)
- APPBP2 (amyloid beta precursor protein binding protein 2)
- TTL (tubulin tyrosine ligase)
- NAB1 (NGFI-A binding protein 1)
- KIF5C (kinesin family member 5C)
- CAND1 (cullin associated and neddylation dissociated 1)
- DIRAS1 (DIRAS family GTPase 1)
- PDXP (pyridoxal phosphatase)
- DUSP26 (dual specificity phosphatase 26)
- PTPRD (protein tyrosine phosphatase receptor type D)
- KLHL42 (kelch like family member 42)
- NGRN (neugrin, neurite outgrowth associated)
- PEG3 (paternally expressed 3)
- NCAM1 (neural cell adhesion molecule 1)
- WSB2 (WD repeat and SOCS box containing 2)
- NAA30 (N-alpha-acetyltransferase 30, NatC catalytic subunit)
- TRIM37 (tripartite motif containing 37)
- MAP1B (microtubule associated protein 1B)
- ZNF84 (zinc finger protein 84)
- PNMA8A (PNMA family member 8A)
- SPIRE1 (spire type actin nucleation factor 1)
- NUAK1 (NUAK family kinase 1)
- PREPL (prolyl endopeptidase like)

Link: http://www.broadinstitute.org/gsea/msigdb/cards/GCM_MAP1B
